positive regulation of glucose metabolic process (GO:0010907)
Homo sapiens, miEAA, GO Annotations indirect mature

microRNAs (285):
hsa-let-7a-5p, hsa-let-7b-5p, hsa-let-7c-5p, hsa-let-7d-5p, hsa-let-7e-5p, hsa-let-7f-2-3p, hsa-let-7f-5p, hsa-let-7g-5p, hsa-let-7i-5p, hsa-miR-100-5p, hsa-miR-101-5p, hsa-miR-105-5p, hsa-miR-106a-5p, hsa-miR-106b-5p, hsa-miR-10b-5p, hsa-miR-1185-1-3p, hsa-miR-1185-2-3p, hsa-miR-1225-5p, hsa-miR-124-3p, hsa-miR-1244, hsa-miR-1255b-2-3p, hsa-miR-125a-5p, hsa-miR-125b-5p, hsa-miR-126-3p, hsa-miR-126-5p,
hsa-miR-1277-5p, hsa-miR-1284, hsa-miR-1294, hsa-miR-1296-5p, hsa-miR-1297, hsa-miR-1298-5p, hsa-miR-133b, hsa-miR-135a-5p, hsa-miR-137-3p, hsa-miR-138-5p, hsa-miR-143-3p, hsa-miR-144-3p, hsa-miR-145-5p, hsa-miR-146a-3p, hsa-miR-146a-5p, hsa-miR-146b-5p, hsa-miR-148a-3p, hsa-miR-148a-5p, hsa-miR-149-3p, hsa-miR-149-5p, hsa-miR-151a-5p, hsa-miR-151b, hsa-miR-152-3p, hsa-miR-1537-3p, hsa-miR-155-5p,
hsa-miR-15b-3p, hsa-miR-17-5p, hsa-miR-181a-5p, hsa-miR-181b-5p, hsa-miR-181c-5p, hsa-miR-181d-5p, hsa-miR-184, hsa-miR-185-3p, hsa-miR-185-5p, hsa-miR-186-5p, hsa-miR-188-5p, hsa-miR-18a-3p, hsa-miR-190a-3p, hsa-miR-192-3p, hsa-miR-192-5p, hsa-miR-193a-3p, hsa-miR-193b-3p, hsa-miR-196b-5p, hsa-miR-197-3p, hsa-miR-199a-3p, hsa-miR-19a-3p, hsa-miR-200b-3p, hsa-miR-200c-3p, hsa-miR-202-3p, hsa-miR-203a-3p,
hsa-miR-206, hsa-miR-208a-3p, hsa-miR-208b-3p, hsa-miR-20a-5p, hsa-miR-20b-5p, hsa-miR-21-5p, hsa-miR-2116-5p, hsa-miR-218-5p, hsa-miR-22-3p, hsa-miR-22-5p, hsa-miR-223-5p, hsa-miR-26a-5p, hsa-miR-26b-5p, hsa-miR-27a-3p, hsa-miR-27a-5p, hsa-miR-27b-3p, hsa-miR-2861, hsa-miR-297, hsa-miR-29a-3p, hsa-miR-29a-5p, hsa-miR-29b-3p, hsa-miR-29c-3p, hsa-miR-301a-5p, hsa-miR-301b-5p, hsa-miR-302a-3p,
hsa-miR-302b-3p, hsa-miR-302c-3p, hsa-miR-302d-3p, hsa-miR-3120-3p, hsa-miR-3129-3p, hsa-miR-3169, hsa-miR-3185, hsa-miR-3191-5p, hsa-miR-32-5p, hsa-miR-323a-3p, hsa-miR-326, hsa-miR-329-3p, hsa-miR-330-5p, hsa-miR-331-3p, hsa-miR-335-3p, hsa-miR-338-3p, hsa-miR-33a-5p, hsa-miR-340-5p, hsa-miR-34a-5p, hsa-miR-3609, hsa-miR-3617-5p, hsa-miR-362-3p, hsa-miR-3646, hsa-miR-3651, hsa-miR-365a-3p,
hsa-miR-365b-3p, hsa-miR-3660, hsa-miR-3662, hsa-miR-3678-5p, hsa-miR-3684, hsa-miR-3688-3p, hsa-miR-374b-5p, hsa-miR-378a-3p, hsa-miR-378b, hsa-miR-378c, hsa-miR-378d, hsa-miR-378e, hsa-miR-378f, hsa-miR-378h, hsa-miR-378i, hsa-miR-379-3p, hsa-miR-380-3p, hsa-miR-382-3p, hsa-miR-384, hsa-miR-3913-3p, hsa-miR-3921, hsa-miR-3924, hsa-miR-3941, hsa-miR-409-3p, hsa-miR-411-3p,
hsa-miR-422a, hsa-miR-423-3p, hsa-miR-429, hsa-miR-4299, hsa-miR-4307, hsa-miR-4310, hsa-miR-4311, hsa-miR-4316, hsa-miR-4432, hsa-miR-4458, hsa-miR-4465, hsa-miR-448, hsa-miR-4480, hsa-miR-4495, hsa-miR-4500, hsa-miR-4501, hsa-miR-4504, hsa-miR-4509, hsa-miR-4517, hsa-miR-451a, hsa-miR-452-5p, hsa-miR-4526, hsa-miR-4528, hsa-miR-4638-3p, hsa-miR-4653-5p,
hsa-miR-4676-3p, hsa-miR-4677-5p, hsa-miR-4689, hsa-miR-4699-3p, hsa-miR-4714-3p, hsa-miR-4716-5p, hsa-miR-4738-3p, hsa-miR-4742-3p, hsa-miR-4744, hsa-miR-4753-5p, hsa-miR-4757-3p, hsa-miR-4775, hsa-miR-4777-3p, hsa-miR-4777-5p, hsa-miR-4789-3p, hsa-miR-4789-5p, hsa-miR-4793-5p, hsa-miR-4795-3p, hsa-miR-4796-3p, hsa-miR-484, hsa-miR-488-5p, hsa-miR-489-3p, hsa-miR-494-3p, hsa-miR-495-3p, hsa-miR-496,
hsa-miR-499a-5p, hsa-miR-5011-5p, hsa-miR-505-3p, hsa-miR-511-3p, hsa-miR-518c-5p, hsa-miR-518d-5p, hsa-miR-518e-5p, hsa-miR-518f-5p, hsa-miR-519a-5p, hsa-miR-519b-5p, hsa-miR-519c-5p, hsa-miR-519d-3p, hsa-miR-520c-5p, hsa-miR-522-5p, hsa-miR-523-5p, hsa-miR-526a-5p, hsa-miR-526b-3p, hsa-miR-542-3p, hsa-miR-548ag, hsa-miR-548ah-5p, hsa-miR-548ai, hsa-miR-548ba, hsa-miR-548c-3p, hsa-miR-552-5p, hsa-miR-5580-3p,
hsa-miR-5583-3p, hsa-miR-5583-5p, hsa-miR-5591-3p, hsa-miR-568, hsa-miR-5683, hsa-miR-5692a, hsa-miR-5697, hsa-miR-570-3p, hsa-miR-570-5p, hsa-miR-5700, hsa-miR-576-3p, hsa-miR-577, hsa-miR-587, hsa-miR-589-5p, hsa-miR-590-3p, hsa-miR-603, hsa-miR-6074, hsa-miR-6083, hsa-miR-612, hsa-miR-622, hsa-miR-624-3p, hsa-miR-625-3p, hsa-miR-628-5p, hsa-miR-637, hsa-miR-641,
hsa-miR-643, hsa-miR-6502-3p, hsa-miR-6503-3p, hsa-miR-654-3p, hsa-miR-660-5p, hsa-miR-6719-3p, hsa-miR-6730-3p, hsa-miR-6750-3p, hsa-miR-6764-3p, hsa-miR-6768-3p, hsa-miR-6817-3p, hsa-miR-6824-3p, hsa-miR-6866-3p, hsa-miR-6867-5p, hsa-miR-6873-3p, hsa-miR-7-5p, hsa-miR-708-5p, hsa-miR-7110-3p, hsa-miR-7153-5p, hsa-miR-7157-5p, hsa-miR-744-5p, hsa-miR-7845-5p, hsa-miR-8076, hsa-miR-8084, hsa-miR-8087,
hsa-miR-8485, hsa-miR-877-3p, hsa-miR-888-5p, hsa-miR-892b, hsa-miR-892c-3p, hsa-miR-92b-5p, hsa-miR-93-5p, hsa-miR-934, hsa-miR-98-5p, hsa-miR-99a-5p
